Gene set: cirrhosis; pancreatitis
Species: Homo sapiens
Database: Harmonizome dataset GAD Gene-Disease Associations
Description: disease cluster belonging to disease group unknown (Genetic Association Database)
Set type: disease
Association: gene-disease associations curated from genetic association studies
Measurement: genetic association by data aggregation from genome-wide association and other genetic association studies

Genes (9):
- ALDH2 (aldehyde dehydrogenase 2 family member)
- IL1B (interleukin 1 beta)
- TNF (tumor necrosis factor)
- ADH1B (alcohol dehydrogenase 1B (class I), beta polypeptide)
- IL6 (interleukin 6)
- ADH1C (alcohol dehydrogenase 1C (class I), gamma polypeptide)
- CYP2E1 (cytochrome P450 family 2 subfamily E member 1)
- IL1A (interleukin 1 alpha)
- CXCL8 (C-X-C motif chemokine ligand 8)
